Organism: Bos taurus
Source: Gene Ontology annotations
Aspect: biological process
Evidence codes: IBA biological aspect of ancestor; IEA electronic annotation

Genes annotated directly (5):
- CLDN11 (claudin 11): involved in, IEA; IBA
- CLDN5 (claudin 5): involved in, IBA
- DSG3 (desmoglein 3): involved in, IEA
- CLDN18 (claudin 18): involved in, IBA
- ACTG1 (actin gamma 1): involved in, IEA

Further genes annotated to more specific terms (16):
- GRHL2 (grainyhead like transcription factor 2)
- ARL2 (ADP ribosylation factor like GTPase 2)
- CLDN6 (claudin 6)
- CLDN3 (claudin 3)
- RAMP2 (receptor activity modifying protein 2)
- RAB13 (RAB13, member RAS oncogene family)
- CLDN1 (claudin 1)
- OCEL1 (occludin/ELL domain containing 1)
- ILDR1 (immunoglobulin like domain containing receptor 1)
- LSR (lipolysis stimulated lipoprotein receptor)
- TBCD (tubulin folding cofactor D)
- ECT2 (epithelial cell transforming 2)
- OCLN (occludin)
- CDH5 (cadherin 5)
- PECAM1 (platelet and endothelial cell adhesion molecule 1)
- PAK2 (p21 (RAC1) activated kinase 2)

GO term: tight junction assembly
A cellular process that results in the aggregation, arrangement and bonding together of a set of components to form a tight junction. A tight junction seals cells together in an epithelium in a way that prevents even small molecules from leaking from one side of the sheet to the other.
Identifier: GO:0120192
Synonyms: occluding cell junction assembly; occluding junction assembly
Parent terms: is a cell-cell junction assembly; is a tight junction organization
Child terms with annotated genes: bicellular tight junction assembly (14); tricellular tight junction assembly (2)
